Organism: Mus musculus
Source: Gene Ontology annotations
Aspect: biological process
Evidence codes: IMP mutant phenotype

Genes annotated directly (2):
- B4galt1 (UDP-Gal:betaGlcNAc beta 1,4- galactosyltransferase, polypeptide 1): acts upstream of or within, IMP PMID:11900463
- Bax (BCL2-associated X protein): acts upstream of or within, IMP PMID:15944391

Further genes annotated to more specific terms (11):
- Areg (amphiregulin)
- Irf2bpl (interferon regulatory factor 2 binding protein-like)
- Lhcgr (luteinizing hormone/choriogonadotropin receptor)
- Med1 (mediator complex subunit 1)
- Ncoa3 (nuclear receptor coactivator 3)
- Nell2 (NEL-like 2)
- Phb2 (prohibitin 2)
- Stat5a (signal transducer and activator of transcription 5A)
- Stat5b (signal transducer and activator of transcription 5B)
- Tgfb1 (transforming growth factor, beta 1)
- Wnt5a (WNT family member 5A)

GO term: development of animal secondary sexual characteristics
The process whose specific outcome is the progression of the secondary sexual characteristics over time, from their formation to the mature structures. In mammals, examples include growth of axillary, chest, and pubic hair, voice changes, testicular/penile enlargement, breast development and menstrual periods. Development occurs in response to sex hormone secretion.
Identifier: GO:0045136
Synonyms: development of secondary sexual characteristics; development of secondary sexual characteristics, sensu Metazoa
Parent terms: is a developmental process involved in reproduction; part of multicellular organism development; part of sex differentiation
Child terms with annotated genes: development of animal secondary female sexual characteristics (10); development of animal secondary male sexual characteristics (3)
